Organism: Homo sapiens
Source: ChIP-Atlas target genes
Method: ChIP-seq peaks within 1 kb of the transcription start site, averaged over public experiments; at most 1,000 genes are listed

Genes ranked by mean peak score (1000):
BTN2A2, CRKL, TBX1, EBF1, SLC25A6, MTIF2, BRD7, TMEM160, GFI1B, LAMP1, GATA5, ANGPTL4, CENPM, CLNS1A, SPRING1, RNFT2, CDH24, AQP8, TNFRSF9, MAGEF1, TIMM17A, LCTL, FOXK1, SLC5A11, ZNF512B,
PGA5, DCLRE1B, AP4B1, FGF13, HBD, NPAS4, STAR, TSC22D3, NCBP2L, ZNF253, FAM111A, SDC2, RPL41, DENR, TRIM69, PGA3, SHOX2, NAV1, MDGA1, NFKBIL1, CAMK2N1, ATP6V1G2, ZNF710, UCP2, IDS,
SSBP1, APOBEC3A_B, APOBEC3A, GFOD1, SLC1A4, CATSPERG, ZYG11B, DNM2, ZMIZ2, SCUBE3, ZNF114, SMG1, KLHL31, POTEF, PNPLA1, OBI1, HIP1R, SLFN12, ZDHHC19, MINK1, NIPSNAP2, IQSEC3, FNDC3B, ZFP64, RAB10,
FAM107B, PCNX2, CD28, XKR7, VWA5A, RAB44, ZSCAN9, TNFRSF10B, CYP27C1, GTF3C3, ZYX, RBMS2, ARFGEF2, LOC102724951, LOC102724843, LOC102724219, GAD1, SELL, PDE7A, XRCC5, MYOM3, CUL2, PGA4, MECOM, UBTD2,
AQP10, AJUBA, KDM7A, ARRDC2, OPTN, CCDC3, UBE2I, SPAST, MTRNR2L2, PGAP1, ZNF34, ZMIZ1, TEP1, ERICH6, BPNT1, SCPEP1, TSPO, AXDND1, PRR7, DHRS13, XPNPEP2, FAM241B, SMURF1, KDM3A, EEF1AKMT4-ECE2,
EEF1AKMT4, ALG3, INKA1, NINJ2, SPACA6, ZCCHC24, BTN2A1, AKR1B10, CNTNAP1, CCR10, TRAPPC9, ABL1, HDDC2, MYLIP, NCOA1, SPACDR, ASPHD2, ZNF358, ZNF521, NR2F2, CHMP7, TBX15, ZC3H4, NUDT5, CDC123,
STAU1, OR7G3, CCDC83, ZFPM2, SP4, ZNF528, ZNF215, PTH2, GFY, ZNF71, ZNF488, NOVA1, CYP4F11, SEMA3F, SAA1, EFHB, NR2F1, MEX3A, LMNA, RXFP3, CCDC61, KRTAP1-3, KRTAP16-1, BAGE4, BAGE3,
BAGE, TNFSF10, TBCE, ATL2, DICER1, PRDM8, PRRC2A, SERPINE1, EFHC1, MEIS2, PHC2, GBX1, LIF, SMARCD3, GALNT11, P2RX3, RPRML, NME8, LRRC37A3, DBR1, PLXDC1, TNFSF9, LOC389831, CREBL2, TMEM176B,
TMEM201, NANOS1, STAG3, GPC2, SH3GL1, SCRT2, DHRS3, CES3, VAV1, HTR5A, DYNLRB2, ALX4, TCTN3, TSPAN13, SLC17A1, RAB37, FFAR2, LSM5, LSM2, LIMS2, ZNF300, RANBP3, ABHD12B, MME, FAM227B,
DTWD1, SPAG4, NONO, CRTAM, RNASEH2C, PAPPA, TRIP4, SIRT4, DNASE1L3, NPY4R, PLEKHA4, GALK2, TENT2, HLA-F, COPS5, ZMYM3, CHST10, AVL9, CHGB, NABP1, ZC2HC1C, ACYP1, SLC35F5, HTR3D, ZNF337,
SCNN1G, MCCC1, KDM2B, BAIAP2, MTF2, KLRB1, FYB1, SACK1A, LARS1, TMA16, NCBP3, GPC5, NEXN, CYP4B1, MTRNR2L8, MUC16, IRF6, STX16, EN1, SPATA31J1, NOAZFP, NOM1, ZMYND8, PCED1B, AMIGO2,
ZNF608, FH, WDR36, COL6A1, NR1D2, ABCC6, TRIM44, DCHS1, ZSCAN12, LSM8, FBXL2, YPEL1, TM4SF1, SPEF2, EIF2D, COA6, ZC3H6, DTD2, CT45A1, NHLRC1, TFPI, SMU1, PRKAR1A, ZBTB20, FAH,
PROX1, TRIP10, MED23, CDK5RAP1, TRPS1, RBM45, ATAD2B, CPLX2, TRIM68, ZKSCAN8, NUF2, CA11, RSPO3, MSANTD4, FITM2, ACTN2, SIRT2, NFKBIB, PARS2, ACVR2A, PITX3, H4C12, CSTB, LPGAT1, ENOSF1,
CREB3L2, NKX3-2, GDF2, DPY19L4, ENPP3, GLDC, TTI2, THOC3, SIRT1, HJV, ZNF200, EPC1, DUSP28, ANKMY1, PROZ, LDAH, USP14, CMTR2, TMEM220, RABGGTA, DAND5, C12orf76, ZCCHC3, RFC1, TSHZ2,
HECTD1, C1QL4, CREB5, ARHGEF9, TEX11, SPRY3, TGFB3, MIPOL1, NDUFAF4, KLHL32, CEP120, BSPH1, SNX16, TOMM6, DLX2, ALAS2, STRIP1, HEMK2, MFF, LRRC4B, NRN1, LMNB2, STK10, CLDN1, ASPHD1,
PHC1, INPP4A, ABHD16A, CDIP1, SYNGAP1, LEMD3, ZNF713, HOXB6, PPP1R11, ZNF484, SUCO, SLC35A3, PTPRM, DCP1A, ZNF180, NEGR1, CYREN, POTEE, DHRS4L2, KANSL3, RNF130, PLEKHM3, SLC4A2, IKZF3, HAX1,
GPR83, CCDC88A, MRPL44, KCNK15, EVI5, CUEDC2, SUB1, NELFCD, IL27RA, NNAT, LZTS3, TFAP2A, STK17A, POLR3H, GRIK5, KPNA5, WNK1, SHOX, KIAA2013, FBLL1, CRYZL2P-SEC16B, TBC1D32, SPINK4, RRM2B, PKP4,
ITGB3, HNRNPH2, HINT2, BCL11A, ALKBH2, LRRC59, ITGA7, FRA10AC1, UGGT1, SLC25A21, ETS2, BARHL1, ANKAR, SCGB2A1, WDR35, ANXA2R, DYRK4, DDX46, BTN3A2, CCNB2, STX18, STEAP2, RCN3, PMS2, ITPR2,
ANO6, AIMP2, ANKRD36C, SIM2, UCHL3, TBC1D19, FANCL, USPL1, HMGB1, SLC44A1, GCNT3, DDX19A, MTERF1, RHEX, DDX1, CCNI, SLC29A4, SLC38A4, RBM22, PUM2, NOL7, EPM2A, COTL1, TMEM248, TCEAL9,
ZBTB45, ZSCAN30, NIPA1, ACYP2, SAE1, NCOA7, AARS2, RFWD3, STK3, AGXT2, USP40, RALGAPA1, CRYM, VRK2, DIXDC1, TTLL4, ARHGAP5, OR51J1, PNPO, NOC3L, AGPAT1, BIRC6, SIX4, PLSCR1, LYPD3,
CRNKL1, CFAP61, MTMR2, LZTS1, CELSR3, RGS9, PPM1A, NECTIN2, GCFC2, FHIT, NFKBIE, ZNF23, VTA1, SCGN, NMBR, UNC80, TMEM14A, TCFL5, HK1, WDR11, SUPT3H, RTN3, KLK4, SLC7A6OS, PRMT7,
CAP2, TMEM144, MEIS1, G2E3, LONRF3, NTSR2, TPRKB, PKIG, RPP21, YTHDC1, FABP5, ARL6IP1, MOB4, FRY, UBE2Q1, PNPT1, GMNN, YAE1, RPF1, RGPD8, RGPD5, MAP2K2, THG1L, SEPTIN7, IRX3,
DMAC2, NHEJ1, FAM177A1, CFAP54, TMEM230, SNF8, KCTD14, FIGN, ETAA1, ZNF202, VCPKMT, RAB13, CSHL1, PDGFD, PEX39, BTNL10P, RBM28, HEXB, H6PD, GDF11, SOD1, VWC2L, GSTA4, TRMT6, TMEM169,
SRP54, PECR, MCM8, CCDC80, CASC3, ANKRD36, L3HYPDH, JKAMP, SECISBP2L, OSBPL8, PHOSPHO2, CFAP210, COG7, RSPH3, PHF20, PEX3, ARPC5, ADAT2, OSGEPL1, MKS1, INO80B, FAM133B, E2F6, H4C11, DDX18,
AHCY, SIK2, INTS12, GSTCD, TFDP2, SLC30A6, SKIC2, NELFE, C1orf115, TEFM, KCTD18, DCPS, SLC9B2, NEURL2, FUZ, CTSA, CCDC15, SEZ6L2, PRRG2, NOSIP, GORASP2, CEP192, AP3S2, TJAP1, PTCH1,
POLR1B, LYPD5, ZNF221, BNIP1, ABCA3, SAYSD1, GTF2H2C_2, GTF2H2, DCAF10, FAT4, TIGD1, EIF4E2, TBC1D13, SAAL1, C6orf62, ZNF611, TTC32, PAGR1, DDX19B, ZNF827, TRMT10A, MTTP, MMUT, CENPQ, IDH3B,
ZNF696, CSNK1A1, CCL26, AADACL4, USP17L5, USP17L30, USP17L29, USP17L28, USP17L27, USP17L26, USP17L25, USP17L24, STAG1, SNRNP25, POLR3K, OPA1, SNAPIN, PANK2, DIS3L, DACH1, WDFY1, TBX3, PRDM2, MRPL21, IGHMBP2,
RAB5IF, PDCD7, BRF2, UGP2, TRIM24, RABL2B, HEATR3, EFTUD2, COPS8, DNAAF19, SCO1, OGT, MICB, FRK, ADPRM, ZCWPW1, TP53I3, TIMELESS, PELI1, MEPCE, DTX2, CELF3, ZNF3, THNSL1, PNMT,
GHDC, RUBCNL, PELO, KATNA1, ITGA1, CCDC146, IL15RA, IFT52, IRAK2, EDEM2, CARHSP1, ARL9, TPX2, TG, HINT3, SKA2, RCC2, MAP3K4, IPO13, AATF, SNAPC5, TMT1A, FAAH, CILK1, YTHDF1,
THUMPD1, TARS3, RBM19, LAX1, HSD3B7, H4C3, CCNC, CIMIP6, ZNF621, PAPLN, APCDD1L, SCAF11, POLR2C, GLRA1, ATP13A1, VPS35L, RBBP9, H4C15, H4C14, ERCC1, ENO1, DYNC2I1, ZNF460, RPS7, PIK3R3,
DNAH14, DHX40, CCN2, ATR, TRIM8, RANBP2, RAB27A, NRL, LOC101928764, FIGNL1, DCAF11, ZNF845, SS18, SLC7A8, NFATC4, NEU1, NBPF1, FMNL3, EPRS1, EPC2, ZSCAN25, RGPD6, PRMT9, KRTAP10-5, TGOLN2,
METTL9, EIF2S3, DUS2, DDX28, BCL7C, SHPK, POLR3E, PGBD2, HOXB13, STAT3, PRPF4, PRKCA, NDUFA5, MAP3K2, IL18R1, COQ9, CIAPIN1, CHIC2, CDC26, UFL1, TATDN3, SRPK1, NSL1, GMCL1, EPHA4,
CKLF-CMTM1, CKLF, MRPL53, MRPL3, IARS1, CPE, ATP5MC2, ZNF843, ZNF764, TUBB6, TTC23L, SRPRB, SNRPB, RPL5, RNASEH1, RAD51AP2, MIA3, GTF2H2C, FANCF, AGPAT3, TYW1B, TSN, TMEM242, TJP3, SPAG16,
PTDSS1, MTERF3, MARCHF4, LOC101928120, IPO4, CEP295, AP1G2, ZC3H12D, SUZ12, PPP1CB, PPIG, NUBP1, MXD1, RAD54L2, NUS1, MRM3, MARCHF7, GLOD4, EIF2B3, ABCF1, RWDD1, FRG1, FCGR2A, EEF2K, DGKD,
BBS5, AGPS, SIPA1, PDZD9, IMPA1, FASTKD2, TMEM98, TMEM178A, NPHP1, LCMT1, GEMIN2, C15orf61, B4GALT5, ANP32E, SLC66A1, PARL, NFATC2, NDUFB6, MRPS17, MORN2, MBIP, IL10RB, GOSR1, DHX57, CTSL,
CLIC1, SERINC3, SCFD1, RBBP5, PCNX4, MUC12, GSTM2, DEF6, CFAP69, CIROZ, ZNF615, YAF2, XPO5, TNS1, SCNN1B, POLH, MFSD1, LONP2, HMGA1, HEATR5A, COMMD6, ABCC11, TMEM17, SYMPK, SNCAIP,
POLR3B, NME1-NME2, NME1, LRRD1, GOPC, FOXA3, CCDC150, ANKRD18A, ABCB10, VARS2, TMEM191B, HMGCR, FAM47E-STBD1, FAM47E, ERLEC1, CCDC34, CCDC107, ASB3, TM9SF1, PCNA, C10orf88, ZNF624, ZBTB9, TPH2, MED17,
GSG1L, NALF1, ERCC6L2, CD274, ZSWIM7, TTC19, SNRPB2, SEC31B, PYURF, PSMD12, PIGY, MTCH1, ITFG2, IRF9, HERC3, FAM117A, CCR7, ZNF391, UBXN8, TIPARP, TIGD6, SRP68, PBK, HMGXB3, EPB41L4B,
EAPP, ASCC3, ZNF165, SULT1A4, SULT1A3, R3HCC1, PTHLH, OR6V1, MSX1, GINS3, FBXO33, TAF8, SAR1B, RPL31, PRR3, NET1, MRPL45, GNL1, CBX4, BRAP, ADGRF3, ACAD10, WDHD1, TTPAL, TTC6,
IFT56, SPTLC1, SOCS4, PPIL1, FOXA1, ESD, CROCC, BRMS1L, ZNF627, ZFP69B, UBE2N, TIA1, PIP4P2, OR10D3, NDUFAF5, NDUFAF1, MTR, MRPL38, MDP1, EXOC6B, ETFDH, ESF1, C4orf46, UBQLN2, TRAF6

Factor: ZNF512 (zinc finger protein 512)
